# nuclear envelope organization

Organism: Mus musculus
Source: Gene Ontology annotations
Aspect: biological process
Evidence codes: IBA biological aspect of ancestor; IDA direct assay; IEA electronic annotation; IGI genetic interaction; IMP mutant phenotype; ISO sequence orthology; ISS sequence or structural similarity; TAS traceable author statement

A process that is carried out at the cellular level which results in the assembly, arrangement of constituent parts, or disassembly of the nuclear envelope.

Genes annotated directly (12):
- Des (desmin): involved in, IMP PMID:35959657
- Lmna (lamin A): acts upstream of or within, IGI with Zmpste24 PMID:15608054 | involved in, ISS; IBA; IEA; ISO
- Lmnb1 (lamin B1): involved in, ISS; IBA; IEA; ISO
- Lmnb2 (lamin B2): involved in, IBA
- Parp11 (poly (ADP-ribose) polymerase family, member 11): acts upstream of or within, IMP (occurs in sperm) PMID:25673562
- Syne2 (spectrin repeat containing, nuclear envelope 2): acts upstream of or within, IMP PMID:18477613
- Tor1a (torsin family 1, member A (torsin A)): acts upstream of or within, IMP (occurs in neuron) PMID:16364897
- Dmpk (dystrophia myotonica-protein kinase): involved in, IMP PMID:21949239; IBA; IEA; ISO
- Cdan1 (codanin 1): acts upstream of or within, TAS PMID:12434312
- Zmpste24 (zinc metallopeptidase, STE24): acts upstream of or within, IMP PMID:11923874; IGI with Lmna PMID:15608054; IMP PMID:15608054; IMP PMID:20961378; 1 more | involved in, IMP PMID:12235369; IDA PMID:17652517; IDA PMID:27462105
- Lemd2 (LEM domain containing 2): involved in, IEA; ISO
- Tmem201 (transmembrane protein 201): involved in, ISO

Genes annotated directly: acts upstream of or within, ISO (10):
Icmt, Chek1, Fnta, Atr, Sun1, Wee1, Cdc25a, Nup155, Cdk1, Sun2

Genes annotated directly: involved in, ISS; IEA; ISO (5):
Ctdnep1, Nup93, Reep3, Reep4, Tmem170

Further genes annotated to more specific terms (30):
Chmp2a Chmp4c Tor1aip1 Tor1b Nemp1 Ankle2 Emd Spast Chmp7 Ndel1 Chmp6 Padi4 Pafah1b1 Gper1 Chmp5 Chmp2b Banf1 Vps4a Tmem43 Tardbp Chmp1b Brox Plk1 Chmp1a Lemd3
Chmp4b Chmp3 Akap8l Dctn1 Vps4b

Identifier: GO:0006998
Synonyms: nuclear envelope organisation
Parent terms: is a membrane organization; part of nucleus organization; part of endomembrane system organization
Child terms with annotated genes: nuclear membrane organization (39)
